Organism: Homo sapiens
Source: Harmonizome dataset GeneRIF Biological Term Annotations
Set type: biological term
Association: gene-biological term associations from literature-supported statements describing functions of genes
Measurement: association by literature curation

Genes (10):
TMED3, IAPP, SNCA, PRNP, NKX2-1, SOX12, SOD1, TPBG, TARDBP, ID3

Gene list: seeding
